PMC2383925__F9
Homo sapiens, Harmonizome dataset PFOCR Pathway Figure Associations 2023

MiRNA model for the molecular pathogenesis of recurrent ovarian cancer (Pathway Figure Optical Character Recognition, )

Study: PMC2383925
Link: https://pfocr.wikipathways.org/figures/PMC2383925__F9.html
Set type: pathway

Genes (7):
FGFR2, EGF, KRAS, USF2, BCL2, BRAF, MMP9
